Organism: Homo sapiens
Source: miEAA, NPInter mature

microRNAs (2):
- hsa-miR-769-3p
- hsa-miR-877-3p

microRNA set: EMILIN3
